Organism: Homo sapiens
Source: Rat Genome Database disease ontology annotations
Evidence codes: IAGP association of genotype and phenotype; ISS sequence or structural similarity

Genes annotated directly (1):
- LRRK2 (leucine rich repeat kinase 2): IAGP from ClinVar; IAGP from OMIM; IAGP from ClinVar PMID:15541308; 41 more

Disease: Parkinson's disease 8
A late onset Parkinson's disease that has material basis in heterozygous mutation in the LRRK2 gene, which encodes leucine rich repeat kinase 2 (dardarin), on chromosome 12q12.
Identifier: DOID:0060371
Synonyms: autosomal dominant Parkinson's disease 8; autosomal dominant Parkinson disease 8; LRRK2-RELATED CONDITION; PARK8; Parkinson disease 8
Parent terms: is a autosomal dominant disease; is a late onset Parkinson's disease
